Organism: Mus musculus
Source: Gene Ontology annotations
Aspect: molecular function
Evidence codes: IBA biological aspect of ancestor; ISO sequence orthology

Genes annotated directly (1):
- Psmc2 (proteasome (prosome, macropain) 26S subunit, ATPase 2): enables, IBA; ISO

Genes annotated directly: enables, IBA (5):
- Psmc1 (protease (prosome, macropain) 26S subunit, ATPase 1)
- Psmc5 (protease (prosome, macropain) 26S subunit, ATPase 5)
- Psmc3 (proteasome (prosome, macropain) 26S subunit, ATPase 3)
- Psmc4 (proteasome (prosome, macropain) 26S subunit, ATPase, 4)
- Psmc6 (proteasome (prosome, macropain) 26S subunit, ATPase, 6)

GO term: proteasome-activating activity
Catalysis of the reaction: ATP + H2O = ADP + phosphate, which promotes unfolding of protein substrates, and channel opening of the core proteasome.
Identifier: GO:0036402
Synonyms: ATPase involved in positive regulation of proteasomal protein catabolic process; proteasomal ATPase activity; proteasome-activating ATPase activity
Parent terms: is a polypeptide conformation or assembly isomerase activity; is a ATP-dependent activity
